Organism: Xenopus tropicalis
Source: Gene Ontology annotations
Aspect: biological process
Evidence codes: IBA biological aspect of ancestor; IEA electronic annotation; ISS sequence or structural similarity

Genes annotated directly (5):
- sulf2 (sulfatase 2): acts upstream of or within, IEA
- bglap: acts upstream of or within, IEA | involved in, IBA
- ctdspl2 (CTD small phosphatase like 2): acts upstream of or within, ISS
- sulf1 (sulfatase 1): acts upstream of or within, IEA
- bglap2: acts upstream of or within, IEA

Genes annotated directly: involved in, IBA (4):
- epyc (epiphycan)
- ogn (osteoglycin)
- optc (opticin)
- tgm2 (transglutaminase 2)

Further genes annotated to more specific terms (6):
bmpr1b, ifitm5, phospho1, sema4d, sox9, tsku

GO term: bone development
The process whose specific outcome is the progression of bone over time, from its formation to the mature structure. Bone is the hard skeletal connective tissue consisting of both mineral and cellular components.
Identifier: GO:0060348
Parent terms: is a animal organ development; part of skeletal system development
Child terms with annotated genes: bone morphogenesis (5); bone maturation (2); bone growth (3)
